Phenotype: Neonatal onset (part 2 of 2)
Species: Homo sapiens
Database: Human Phenotype Ontology gene annotations
Description: Onset of signs or symptoms of disease within the first 28 days of life.
Identifier: HP:0003623
Synonyms: Onset in first weeks of life; Onset in neonatal period
Parent terms: is a Onset

Genes with this phenotype in their diseases, continued:
- SLC13A5: developmental and epileptic encephalopathy, 25 (OMIM:615905, 8/8)
- SLC25A13 (solute carrier family 25 member 13): neonatal intrahepatic cholestasis due to citrin deficiency (OMIM:605814, 3/3)
- ANO1: intestinal dysmotility syndrome (OMIM:620045, 1/2)
- PDP1: pyruvate dehydrogenase phosphatase deficiency (OMIM:608782, 2/2)
- NLRP3: CINCA syndrome (OMIM:607115, 5/8)
- NAGS: hyperammonemia due to N-acetylglutamate synthase deficiency (OMIM:237310, 3/3)
- KCNT1: developmental and epileptic encephalopathy, 14 (OMIM:614959, 4/6)
- FGF13: developmental and epileptic encephalopathy, 90 (OMIM:301058, 3/7)
- SPTBN4: neurodevelopmental disorder with hypotonia, neuropathy, and deafness (OMIM:617519, 4/6)
- SCN8A: cognitive impairment with or without cerebellar ataxia (OMIM:614306, 1/2); developmental and epileptic encephalopathy, 13 (OMIM:614558, 1/7)
- CLCN7: autosomal recessive osteopetrosis 4 (OMIM:611490, 1/1)
- COX11 (cytochrome c oxidase copper chaperone COX11): mitochondrial complex IV deficiency, nuclear type 23 (OMIM:620275, 1/2)
- KCNB1: developmental and epileptic encephalopathy, 26 (OMIM:616056, 1/3)
- KCNH5: developmental and epileptic encephalopathy 112 (OMIM:620537, 1/1)
- VIPAS39: arthrogryposis, renal dysfunction, and cholestasis 2 (OMIM:613404, 1/1)
- CALM1: long QT syndrome 14 (OMIM:616247, 1/3)
- ATP1A2: developmental and epileptic encephalopathy 98 (OMIM:619605, 1/6)
- STXBP1: developmental and epileptic encephalopathy, 4 (OMIM:612164, 1/5)
- NFIX: Marshall-Smith syndrome (OMIM:602535, 2/2); Malan overgrowth syndrome (OMIM:614753, 1/2)
- PEX6 (peroxisomal biogenesis factor 6): peroxisome biogenesis disorder 4A (Zellweger) (OMIM:614862, 1/1)
- SRSF1 (serine and arginine rich splicing factor 1): neurodevelopmental disorder with dysmorphic facies and behavioral abnormalities (OMIM:620489, 6/11)
- AK2: reticular dysgenesis (OMIM:267500, 8/8)
- AP1S2: syndromic X-linked intellectual disability 5 (OMIM:304340, 4/5)
- FOXN1 (forkhead box N1): Nezelof syndrome (OMIM:242700, 1/1)
- ATP2A1: Brody myopathy (OMIM:601003, 1/1)
- PPCS: cardiomyopathy, dilated, 2c (OMIM:618189, 1/5)
- AMT: glycine encephalopathy 2 (OMIM:620398, 14/14)
- CD320 (CD320 molecule): methylmalonic acidemia due to transcobalamin receptor defect (OMIM:613646, 1/1)
- KCNC2: developmental and epileptic encephalopathy 103 (OMIM:619913, 2/2)
- PTS (6-pyruvoyltetrahydropterin synthase): BH4-deficient hyperphenylalaninemia A (OMIM:261640, 2/2)
- TUBA1A: lissencephaly due to TUBA1A mutation (OMIM:611603)
- RIPOR2: autosomal dominant nonsyndromic hearing loss 21 (OMIM:607017, 1/41)
- KCNJ5: long QT syndrome 13 (OMIM:613485, 1/2)
- PACS2: developmental and epileptic encephalopathy, 66 (OMIM:618067, 12/14)
- CACNA1C: neurodevelopmental disorder with hypotonia, language delay, and skeletal defects with or without seizures (OMIM:620029, 1/1)
- NDUFAF3 (NADH:ubiquinone oxidoreductase complex assembly factor 3): mitochondrial complex I deficiency, nuclear type 18 (OMIM:618240, 4/5)
- IL2RG: T-B+ severe combined immunodeficiency due to gamma chain deficiency (OMIM:300400, 1/3)
- GALT: classic galactosemia (OMIM:230400, 1/1)
- UBA1: infantile-onset X-linked spinal muscular atrophy (OMIM:301830, 1/1)
- NEK8: polycystic kidney disease 8 (OMIM:620903, 1/19)
- ARX: developmental and epileptic encephalopathy, 1 (OMIM:308350, 4/4)
- ZNF408: exudative vitreoretinopathy 6 (OMIM:616468, 2/6)
- OTX2: pituitary hormone deficiency, combined, 6 (OMIM:613986, 2/2)
- ITGA3: epidermolysis bullosa, junctional 7, with interstitial lung disease and nephrotic syndrome (OMIM:614748, 1/3)
- ODAD4: primary ciliary dyskinesia 35 (OMIM:617092, 3/3)
- AXIN1: craniometadiaphyseal osteosclerosis with hip dysplasia (OMIM:620558, 1/5)
- SLC2A1: Stomatin-Deficient Cryohydrocytosis with Mental Retardation, Seizures, Cataracts, and Massive Hepatosplenomegaly (OMIM:608885, 1/1)
- DNAL1: primary ciliary dyskinesia 16 (OMIM:614017, 3/3)
- NR0B1: X-linked adrenal hypoplasia congenita (OMIM:300200, 5/10)
- ELFN1 (extracellular leucine rich repeat and fibronectin type III domain containing 1): Dursun-Ozgul neurodevelopmental syndrome (OMIM:621344, 3/10)
- DIAPH1: progressive microcephaly-seizures-cortical blindness-developmental delay syndrome (OMIM:616632, 1/4)
- MYO5B: microvillus inclusion disease (OMIM:251850, 11/11)
- GCSH: multiple mitochondrial dysfunctions syndrome 7 (OMIM:620423, 3/9)
- GLUD1: hyperinsulinism-hyperammonemia syndrome (OMIM:606762, 2/5)
- NDUFA9: mitochondrial complex I deficiency, nuclear type 26 (OMIM:618247, 1/1)
- FKRP: muscular dystrophy-dystroglycanopathy type B5 (OMIM:606612, 5/9)
- PEX1: peroxisome biogenesis disorder 1A (Zellweger) (OMIM:214100, 1/1)
- MPDU1: MPDU1-congenital disorder of glycosylation (OMIM:609180, 2/3)
- ABCD4: methylmalonic acidemia with homocystinuria, type cblJ (OMIM:614857, 1/2)
- STAG1: intellectual developmental disorder, autosomal dominant 47 (OMIM:617635, 2/16)
- SLC51B: bile acid malabsorption, primary, 2 (OMIM:619481, 2/2)
- SPATA7: Leber congenital amaurosis 3 (OMIM:604232, 9/10)
- ATP6AP2: intellectual developmental disorder, X-linked, syndromic, Hedera type (OMIM:300423, 1/1)
- KRT14: epidermolysis bullosa simplex 1A, generalized severe (OMIM:131760, 1/4)
- ITGB3: Glanzmann thrombasthenia 2 (OMIM:619267, 1/1)
- TNNT1: nemaline myopathy 5 (OMIM:605355, 6/6)
- FARS2: combined oxidative phosphorylation defect type 14 (OMIM:614946, 2/2)
- MOCS2: sulfite oxidase deficiency due to molybdenum cofactor deficiency type B1 (OMIM:252160, 1/1)
- C1QC: C1q Deficiency 3 (OMIM:620322, 1/2)
- COL6A2: Ullrich congenital muscular dystrophy 1B (OMIM:620727, 2/3)
- UNC13D: familial hemophagocytic lymphohistiocytosis 3 (OMIM:608898, 2/15)
- KCNJ13 (potassium inwardly rectifying channel subfamily J member 13): Leber congenital amaurosis 16 (OMIM:614186, 2/3)
- LAMA3: laryngo-onycho-cutaneous syndrome (OMIM:245660, 6/6)
- GMPPA: alacrima, achalasia, and impaired intellectual development syndrome (OMIM:615510, 2/2)
- CLPB: 3-methylglutaconic aciduria type 7a (OMIM:619835, 5/6)
- RIPK1: immunodeficiency 57 (OMIM:618108, 3/4)
- RAG1: Omenn syndrome (OMIM:603554, 1/1)
- MRAP: glucocorticoid deficiency 2 (OMIM:607398, 1/1)
- ADA2: deficiency of adenosine deaminase 2 (OMIM:615688, 1/9)
- AEBP1: Ehlers-Danlos syndrome, classic-like, 2 (OMIM:618000, 1/1)
- NEUROG3: congenital malabsorptive diarrhea 4 (OMIM:610370, 3/3)
- RPS19: Diamond-Blackfan anemia 1 (OMIM:105650, 1/10)
- AUTS2: autism spectrum disorder due to AUTS2 deficiency (OMIM:615834, 1/2)
- ENPP1: arterial calcification, generalized, of infancy, 1 (OMIM:208000, 1/1)
- UGGT1: Congenital disorder of glycosylation, type IICC (OMIM:621381, 3/5)
- MAN2B2: Congenital disorder of glycosylation, type 1EE (OMIM:621140, 1/1)
- SUOX: isolated sulfite oxidase deficiency (OMIM:272300, 2/2)
- ST3GAL5: GM3 synthase deficiency (OMIM:609056)
- TELO2 (telomere maintenance 2): TELO2-related intellectual disability-neurodevelopmental disorder (OMIM:616954, 1/6)
- CPS1: carbamoyl phosphate synthetase I deficiency disease (OMIM:237300, 1/1)
- PEX2 (peroxisomal biogenesis factor 2): peroxisome biogenesis disorder 5A (Zellweger) (OMIM:614866, 1/4)
- NDUFV2: mitochondrial complex I deficiency, nuclear type 7 (OMIM:618229, 1/1)
- ASL: argininosuccinic aciduria (OMIM:207900)
- MTRR: methylcobalamin deficiency type cblE (OMIM:236270, 2/2)
- ATP6V0A1: neurodevelopmental disorder with epilepsy and brain atrophy (OMIM:619971, 1/2)
- MYBPC3: hypertrophic cardiomyopathy 4 (OMIM:115197, 2/2)
- FOXG1: FOXG1 disorder (OMIM:613454, 2/4)
- PURA: PURA-related severe neonatal hypotonia-seizures-encephalopathy syndrome due to a point mutation (OMIM:616158, 3/7)
- WASHC4: intellectual developmental disorder, autosomal recessive 43 (OMIM:615817, 2/2)
- SLC6A3: classic dopamine transporter deficiency syndrome (OMIM:613135, 3/11)
- SAMD9: MIRAGE syndrome (OMIM:617053, 10/11)
- INPP4A: neurodevelopmental disorder with growth impairment, quadriparesis, and poor or absent speech (OMIM:621354, 8/9)
- PCDHGC4: neurodevelopmental disorder with poor growth and skeletal anomalies (OMIM:619880)
- MMUT: methylmalonic aciduria due to methylmalonyl-CoA mutase deficiency (OMIM:251000, 6/11)
- ZBTB20: Primrose syndrome (OMIM:259050, 5/6)
- GABRG2: developmental and epileptic encephalopathy, 74 (OMIM:618396, 1/8)
- ANK1: hereditary spherocytosis type 1 (OMIM:182900, 9/13)
- AGPAT2: congenital generalized lipodystrophy type 1 (OMIM:608594, 1/8)
- CNTN1 (contactin 1): Compton-North congenital myopathy (OMIM:612540, 7/16)
- CDC42BPB: Chilton-Okur-Chung neurodevelopmental syndrome (OMIM:619841, 2/14)
- TMEM240: spinocerebellar ataxia type 21 (OMIM:607454, 1/5)
- ATP6V0A4: renal tubular acidosis, distal, 3, with or without sensorineural hearing loss (OMIM:602722, 2/9)
- TMEM163: leukodystrophy, hypomyelinating, 25 (OMIM:620243, 5/6)
- HLCS: holocarboxylase synthetase deficiency (OMIM:253270, 1/1)
- VDR: vitamin D-dependent rickets, type 2A (OMIM:277440, 1/1)
- CLDN1: neonatal ichthyosis-sclerosing cholangitis syndrome (OMIM:607626, 4/4)
- GLYCTK: D-glyceric aciduria (OMIM:220120, 3/3)
- SNX14: autosomal recessive spinocerebellar ataxia 20 (OMIM:616354, 2/22)
- WDR45B: neurodevelopmental disorder with spastic quadriplegia and brain abnormalities with or without seizures (OMIM:617977, 2/6)
- ESAM (endothelial cell adhesion molecule): neurodevelopmental disorder with intracranial hemorrhage, seizures, and spasticity (OMIM:620371, 6/13)
- HACD1: congenital myopathy 11 (OMIM:619967, 8/8)
- ADSL: adenylosuccinate lyase deficiency (OMIM:103050, 2/7)
- AP4S1: hereditary spastic paraplegia 52 (OMIM:614067, 3/3)
- VARS2: combined oxidative phosphorylation defect type 20 (OMIM:615917, 1/1)
- HYDIN: primary ciliary dyskinesia 5 (OMIM:608647, 3/9)
- HCK: autoinflammation with pulmonary and cutaneous vasculitis (OMIM:620296, 1/1)
- IRF4: immunodeficiency 131 (OMIM:621097, 1/1)
- HYOU1: granulocytopenia with immunoglobulin abnormality (OMIM:233600, 1/1)
- TP73: ciliary dyskinesia, primary, 47, and lissencephaly (OMIM:619466, 7/7)
- CD274 (CD274 molecule): infantile onset multisystem autoimmune disease 5 (OMIM:621235, 1/2)
- CHASERR: neurodevelopmental disorder with dysmorphic facies, absent speech and ambulation, and brain abnormalities (OMIM:621012, 3/3)
- FGF12: developmental and epileptic encephalopathy, 47 (OMIM:617166, 1/2)
- GLI2: postaxial polydactyly-anterior pituitary anomalies-facial dysmorphism syndrome (OMIM:615849, 2/4)
- FBXL4: mitochondrial DNA depletion syndrome 13 (OMIM:615471, 57/84)
- DENND5A: developmental and epileptic encephalopathy, 49 (OMIM:617281, 3/3)
- SIN3A: chromosome 15q24 deletion syndrome (OMIM:613406, 1/10)
- CSF3R: autosomal recessive severe congenital neutropenia due to CSF3R deficiency (OMIM:617014, 2/4)
- EPCAM: congenital diarrhea 5 with tufting enteropathy (OMIM:613217, 2/5)
- NUP214: encephalopathy, acute, infection-induced, susceptibility to, 9 (OMIM:618426, 2/3)
- GPHN: sulfite oxidase deficiency due to molybdenum cofactor deficiency type C (OMIM:615501, 4/4)
- KDM6B: neurodevelopmental disorder with coarse facies and mild distal skeletal abnormalities (OMIM:618505, 9/12)
- DUT: bone marrow failure and diabetes mellitus syndrome (OMIM:620044, 2/4)
- COPZ1: severe congenital neutropenia 12 (OMIM:621439, 1/3)
- SLC6A5: hyperekplexia 3 (OMIM:614618, 6/6)
- FRMD5: neurodevelopmental disorder with eye movement abnormalities and ataxia (OMIM:620094, 5/8)
- TG: thyroid dyshormonogenesis 3 (OMIM:274700, 1/1)
- NEDD4L: periventricular nodular heterotopia 7 (OMIM:617201, 2/7)
- ACY1: aminoacylase 1 deficiency (OMIM:609924, 1/1)
- SELENON: rigid spine muscular dystrophy 1 (OMIM:602771, 3/17)
- ARPC5: immunodeficiency 113 with autoimmunity and autoinflammation (OMIM:620565, 1/2)
- FTH1: neurodegeneration with brain iron accumulation 9 (OMIM:620669, 1/5)
- AGR2: respiratory infections, recurrent, and failure to thrive with or without diarrhea (OMIM:620233, 5/13)
- DBT: maple syrup urine disease type 2 (OMIM:620699, 1/2)
- SLC6A17: intellectual developmental disorder, autosomal recessive 48 (OMIM:616269, 3/5)
- H1-4: Rahman syndrome (OMIM:617537, 4/5)
- ITPR3 (inositol 1,4,5-trisphosphate receptor type 3): immunodeficiency 133 (OMIM:621254, 1/4)
- PRDX1: methylmalonic aciduria and homocystinuria type cblC (OMIM:277400, 1/3)
- LIPT2: encephalopathy, neonatal severe, with lactic acidosis and brain abnormalities (OMIM:617668, 3/3)
- MED16 (mediator complex subunit 16): Guillouet-Gordon syndrome (OMIM:621220, 3/18)
- NFASC: neurodevelopmental disorder with central and peripheral motor dysfunction (OMIM:618356, 1/1)
- SLC2A10 (solute carrier family 2 member 10): arterial tortuosity syndrome (OMIM:208050, 3/16)
- VPS13B: Cohen syndrome (OMIM:216550, 2/2)
- LTBP1: cutis laxa, autosomal recessive, type 2E (OMIM:619451, 1/8)
- MRPS34: combined oxidative phosphorylation deficiency 32 (OMIM:617664, 1/6)
- LYST: Chediak-Higashi syndrome (OMIM:214500, 1/9)
- STT3A (STT3 oligosaccharyltransferase complex catalytic subunit A): congenital disorder of glycosylation, type Iw, autosomal dominant (OMIM:619714, 1/16)
- CCDC78: congenital myopathy with internal nuclei and atypical cores (OMIM:614807, 2/5)
- SLC38A3: developmental and epileptic encephalopathy 102 (OMIM:619881, 1/10)
- SRP54: neutropenia, severe congenital, 8, autosomal dominant (OMIM:618752, 2/3)
- IKBKG: ectodermal dysplasia and immunodeficiency 1 (OMIM:300291, 1/4)
- MINPP1: pontocerebellar hypoplasia, type 16 (OMIM:619527, 7/8)
- RNF125: Tenorio syndrome (OMIM:616260, 5/5)
- RNF31: immunodeficiency 115 with autoinflammation (OMIM:620632, 1/1)
- CLXN: ciliary dyskinesia, primary, 53 (OMIM:620642, 1/3)
- SOX11: intellectual developmental disorder with microcephaly and with or without ocular malformations or hypogonadotropic hypogonadism (OMIM:615866, 1/2)
- LRP5: osteoporosis-pseudoglioma syndrome (OMIM:259770, 1/4)
- UGT1A1: Hyperbilirubinemia, Transient Familial Neonatal (OMIM:237900)
- AKR1D1: congenital bile acid synthesis defect 2 (OMIM:235555)
- UFSP2: developmental and epileptic encephalopathy 106 (OMIM:620028, 1/8)
- DNAAF6: ciliary dyskinesia, primary, 36, X-linked (OMIM:300991, 2/2)
- COL6A3: Ullrich congenital muscular dystrophy 1C (OMIM:620728, 3/5)
- PPP1R21 (protein phosphatase 1 regulatory subunit 21): neurodevelopmental disorder with hypotonia, facial dysmorphism, and brain abnormalities (OMIM:619383)
- COQ9: encephalopathy-hypertrophic cardiomyopathy-renal tubular disease syndrome (OMIM:614654, 1/1)
- SLC39A7: agammaglobulinemia 9, autosomal recessive (OMIM:619693, 3/6)
- NR1H4 (nuclear receptor subfamily 1 group H member 4): cholestasis, progressive familial intrahepatic, 5 (OMIM:617049, 2/4)
- NSD1: Sotos syndrome (OMIM:117550, 2/3)
- SCN9A: paroxysmal extreme pain disorder (OMIM:167400)
- TFAM (transcription factor A, mitochondrial): mitochondrial DNA depletion syndrome 15 (hepatocerebral type) (OMIM:617156, 2/2)
- PUM1: neurodevelopmental disorder with motor abnormalities, seizures, and facial dysmorphism (OMIM:620719, 1/2)
- TMEM38B: osteogenesis imperfecta type 14 (OMIM:615066, 2/11)
- STS: recessive X-linked ichthyosis (OMIM:308100, 9/35)
- UQCC2: mitochondrial complex III deficiency nuclear type 7 (OMIM:615824, 2/2)
- IL36RN: psoriasis 14, pustular (OMIM:614204, 3/14)
- MTR: methylcobalamin deficiency type cblG (OMIM:250940, 3/4)
- HMBS: ENCEPHALOPATHY, PORPHYRIA-RELATED (OMIM:620704, 1/1)
- OTUD7A: neurodevelopmental disorder with hypotonia and seizures (OMIM:620790, 1/1)
- SFTPB: surfactant metabolism dysfunction, pulmonary, 1 (OMIM:265120, 5/5)
- AGK: Sengers syndrome (OMIM:212350, 1/2)
- RBCK1: polyglucosan body myopathy 1 with or without immunodeficiency (OMIM:615895, 2/3)
- GMPPB: muscular dystrophy-dystroglycanopathy (congenital with brain and eye anomalies), type A14 (OMIM:615350, 1/8); muscular dystrophy-dystroglycanopathy type B14 (OMIM:615351, 1/4)
- RBL2: Brunet-Wagner neurodevelopmental syndrome (OMIM:619690, 2/2)
- MPV17: mitochondrial DNA depletion syndrome 6 (hepatocerebral type) (OMIM:256810, 8/17)
- TSPYL1 (TSPY like 1): sudden infant death-dysgenesis of the testes syndrome (OMIM:608800)
- DEPDC5: developmental and epileptic encephalopathy 111 (OMIM:620504, 1/8)
- ALDH7A1: pyridoxine-dependent epilepsy caused by ALDH7A1 mutant (OMIM:266100, 7/7)
- GALE: thrombocytopenia 13, syndromic (OMIM:620776, 9/10)
- DOHH: neurodevelopmental disorder with microcephaly, cerebral atrophy, and visual impairment (OMIM:620066, 1/5)
- PLPBP: epilepsy, early-onset, vitamin B6-dependent (OMIM:617290, 6/7)
- OTULIN: autoinflammation, panniculitis, and dermatosis syndrome, autosomal dominant (OMIM:621030, 2/3)
- BTK: Bruton-type agammaglobulinemia (OMIM:300755, 1/19)
- HADHA: mitochondrial trifunctional protein deficiency 1 (OMIM:609015, 10/21)
- PROC: thrombophilia due to protein C deficiency, autosomal recessive (OMIM:612304, 6/9)
- TDO2: familial hypertryptophanemia (OMIM:600627, 1/1)
- NLRC4: periodic fever-infantile enterocolitis-autoinflammatory syndrome (OMIM:616050, 3/3)
- F13A1: factor XIII, A subunit, deficiency of (OMIM:613225, 2/2)
- TNFSF11: autosomal recessive osteopetrosis 2 (OMIM:259710, 3/6)
- KDM6A: Kabuki syndrome 1 (OMIM:147920, 6/13)
- RNU5B-1: neurodevelopmental disorder with seizures and joint laxity (OMIM:621302, 1/6)
- ABAT: GABA aminotransaminase deficiency (OMIM:613163, 2/2)
- PKHD1: polycystic kidney disease 4 (OMIM:263200, 2/16)
- LBX1: central hypoventilation syndrome, congenital, 3 (OMIM:619483, 2/2)
- RP1L1: retinitis pigmentosa 88 (OMIM:618826, 1/1)
- RPL3L: cardiomyopathy, dilated, 2D (OMIM:619371, 3/6)
- NOS1AP: nephrotic syndrome, type 22 (OMIM:619155, 1/2)
- EIF3F: intellectual developmental disorder, autosomal recessive 67 (OMIM:618295)
- LTBP3: geleophysic dysplasia 3 (OMIM:617809, 1/3)
- SLC1A2: developmental and epileptic encephalopathy, 41 (OMIM:617105, 2/3)
- CHRNE: congenital myasthenic syndrome 4A (OMIM:605809, 1/1)
- ATP5F1D: mitochondrial complex V (ATP synthase) deficiency, nuclear type 5 (OMIM:618120, 1/2)
- DNAI2: primary ciliary dyskinesia 9 (OMIM:612444, 4/4)
- MARS1: severe early-onset pulmonary alveolar proteinosis due to MARS deficiency (OMIM:615486, 1/1)
- LYN: autoinflammatory disease, systemic, with vasculitis (OMIM:620376, 4/4)
- IFIH1: Aicardi-Goutieres syndrome 7 (OMIM:615846, 1/5)
- PSKH1: cholestasis, progressive familial intrahepatic, 13 (OMIM:620962, 3/6)
- EEF1A2: developmental and epileptic encephalopathy, 33 (OMIM:616409, 1/1)
- KDM5B: intellectual developmental disorder, autosomal recessive 65 (OMIM:618109, 2/3)
- C2orf69: combined oxidative phosphorylation deficiency 53 (OMIM:619423, 2/10)
- SOX10: PCWH syndrome (OMIM:609136, 2/3)
- HID1: developmental and epileptic encephalopathy 105 with hypopituitarism (OMIM:619983)
- PDHA1: pyruvate dehydrogenase E1-alpha deficiency (OMIM:312170, 1/1)
- ARG1: arginase deficiency (OMIM:207800, 1/1)
- F8: X-Linked Thrombophilia due to Factor VIII Defect (OMIM:301071, 1/1)
- EXTL3: immunoskeletal dysplasia with neurodevelopmental abnormalities (OMIM:617425)
- NLRP12: familial cold autoinflammatory syndrome 2 (OMIM:611762, 2/3)
- SMARCAD1: BASAN syndrome (OMIM:129200, 8/8)
- POMP: proteasome-associated autoinflammatory syndrome 2 (OMIM:618048, 2/2)
- ODAD1: primary ciliary dyskinesia 20 (OMIM:615067, 16/16)
- INTS11: neurodevelopmental disorder with motor and language delay, ocular defects, and brain abnormalities (OMIM:620428, 8/14)
- LMNA: Emery-Dreifuss muscular dystrophy 2, autosomal dominant (OMIM:181350, 1/40)
- LZTR1: Noonan syndrome 2 (OMIM:605275, 1/18)
- KRT5: Generalized Severe Epidermolysis Bullosa Simplex 2A (OMIM:619555, 1/1); Epidermolysis Bullosa Simplex 2E with Migratory Circinate Erythema (OMIM:609352); epidermolysis bullosa simplex 1A, generalized severe (OMIM:131760, 1/4)
- CILK1: Cranioectodermal dysplasia 6 (OMIM:621337, 1/5); juvenile myoclonic epilepsy 10 (OMIM:617924, 1/13)
- RFXAP (regulatory factor X associated protein): MHC class II deficiency 4 (OMIM:620817, 1/3)
- KCNJ1: Bartter disease type 2 (OMIM:241200, 9/9)
- SLC10A1: hypercholanemia, familial, 2 (OMIM:619256, 2/2)
- INSR: Donohue syndrome (OMIM:246200, 1/3)
- RPGRIP1: Leber congenital amaurosis 6 (OMIM:613826, 2/4)
- TJP2: cholestasis, progressive familial intrahepatic, 4 (OMIM:615878, 1/2)
- IKZF2: ICHAD syndrome (OMIM:621234, 2/2)
- PSAP: combined PSAP deficiency (OMIM:611721, 2/2)
- PTF1A: pancreatic agenesis 2 (OMIM:615935, 8/14)
- ALPK3: cardiomyopathy, familial hypertrophic 27 (OMIM:618052, 7/19)
- NKX2-1: brain-lung-thyroid syndrome (OMIM:610978, 1/1)
- VPS50 (VPS50 subunit of EARP/GARPII complex): neurodevelopmental disorder with microcephaly, seizures, and neonatal cholestasis (OMIM:619685, 2/2)
- PLXNA1: Dworschak-Punetha neurodevelopmental syndrome (OMIM:619955, 1/7)
- ARHGDIA: nephrotic syndrome, type 8 (OMIM:615244, 2/2)
- RAG2: Omenn syndrome (OMIM:603554, 1/1)
- TCN2: transcobalamin II deficiency (OMIM:275350, 1/3)
- OXCT1: succinyl-CoA:3-ketoacid CoA transferase deficiency (OMIM:245050)
- ADNP: ADNP-related multiple congenital anomalies - intellectual disability - autism spectrum disorder (OMIM:615873, 5/10)
- SKOR2: Valence-Farazi cerebellar ataxia syndrome (OMIM:621386, 1/1)
- SLC2A2: glycogen storage disease due to GLUT2 deficiency (OMIM:227810, 1/3)
- AP4E1: hereditary spastic paraplegia 51 (OMIM:613744, 5/8)
- AMACR (alpha-methylacyl-CoA racemase): congenital bile acid synthesis defect 4 (OMIM:214950, 1/1)
- RFC4: Morimoto-Ryu-Malicdan neuromuscular syndrome (OMIM:621010, 3/9)
- ZFX: intellectual developmental disorder, X-linked, syndromic 37 (OMIM:301118, 9/9)
- NDUFS6: mitochondrial complex I deficiency, nuclear type 9 (OMIM:618232, 2/2)
- WWOX: developmental and epileptic encephalopathy, 28 (OMIM:616211, 10/24)
- ABCC8: hypoglycemia, leucine-induced (OMIM:240800, 1/1)
- NAA20: intellectual developmental disorder, autosomal recessive 73 (OMIM:619717, 1/5)
- STING1: STING-associated vasculopathy with onset in infancy (OMIM:615934, 4/6)
- GNAO1: developmental and epileptic encephalopathy, 17 (OMIM:615473, 2/4); neurodevelopmental disorder with involuntary movements (OMIM:617493, 1/4)
- MAGEL2: Schaaf-Yang syndrome (OMIM:615547, 1/4)
- SOX17: primary pulmonary hypertension 7 (OMIM:621248, 1/1)
- KIF14: microcephaly 20, primary, autosomal recessive (OMIM:617914, 1/8)
- MUSK: congenital myasthenic syndrome 9 (OMIM:616325, 1/1)
- DCLRE1C: Omenn syndrome (OMIM:603554, 1/1)
- CYP11B1: congenital adrenal hyperplasia due to 11-beta-hydroxylase deficiency (OMIM:202010)
